Organism: Mus musculus
Source: MSigDB 2026.2.Mm, GO biological process

Members (72):
Cts3, Oma1, F11, Cfd, Mmp14, Ctsh, Klk1b5, Pgk1, Klk1b3, F5, Mbl2, Gzmk, Plaur, Ctsj, Klk1b11, Furin, Klk1b8, Plat, Masp2, Cts8, BC051665, Cuzd1, F12, Klk1b21, C1ra,
Eno1, Klk1b27, Fgb, Fga, Klk1b1, Fgg, Hpn, Klkb1, Klk1b26, Ctsm, Serpine1, Klk1b24, Ctsz, Serpine2, Hp, Masp1, F10, Meltf, Klk1, S100a10, Prss3b, Thbs1, F2, Plau, C1s1,
Prss12, C1rb, Cpb2, Clec3b, Klk1b4, Serpinf2, Anxa2, Ctsl, Tmprss9, Klk1b16, Vsir, H2bc1, Ggt1, Hgfac, Klk1b22, C1s2, Plgrkt, Apoh, Klk1b9, F9, C1rl, Dhcr24

Gene list: GOBP_ZYMOGEN_ACTIVATION
zymogen activation
Exact source: GO:0031638
